ATL3 (Homo sapiens): relations recorded in curated interaction databases

ATL3 interacts with ACP3 (BioGRID) [PMID 28675297]; ADAMTS17 (IntAct/BioGRID) [PMID 30021884]; ADGRG5 (IntAct/BioGRID) [PMID 28514442, 33961781]; ALDH1B1 (IntAct/BioGRID) [PMID 26496610]; ALDH3A2 (IntAct/BioGRID) [PMID 26496610]; ANAPC5 (BioGRID) [PMID 33961781]; ANLN (BioGRID) [PMID 31586073]; APLNR (IntAct/BioGRID) [PMID 28514442, 33961781]; APP (BioGRID) [PMID 21832049]; ARCN1 (IntAct/BioGRID) [PMID 26496610]; ARL6IP1 (BioGRID) [PMID 35271311]; ASPH (BioGRID) [PMID 26344197]; ATL1 (BioGRID) [PMID 35271311]; ATL2 (IntAct/BioGRID) [PMID 26496610, 35271311]; ATP13A2 (IntAct/BioGRID) [PMID 26496610]; ATP2B1 (IntAct/BioGRID) [PMID 26496610]; ATP5F1A (IntAct/BioGRID) [PMID 26496610]; ATP5F1E (BioGRID) [PMID 26496610]; ATP5F1EP2 (IntAct) [PMID 26496610]; ATP6V1C1 (BioGRID) [PMID 26344197]; BCAP31 (BioGRID) [PMID 35271311]; BIRC5 (BioGRID) [PMID 35271311]; BLMH (IntAct/BioGRID) [PMID 26496610]; C5AR2 (IntAct/BioGRID) [PMID 28514442, 33961781]; CA9 (BioGRID) [PMID 28692057].
ATL3 interacts with CANX (BioGRID) [PMID 26344197]; CAVIN1 (BioGRID) [PMID 35831314]; CAVIN2 (BioGRID) [PMID 35831314]; CCR1 (BioGRID) [PMID 33961781]; CD70 (IntAct/BioGRID) [PMID 28514442, 33961781]; CD80 (BioGRID) [PMID 33961781]; CDC42 (BioGRID) [PMID 31871319]; CFTR (IntAct) [PMID 36012204]; CLEC14A (BioGRID) [PMID 33961781]; CLEC16A (BioGRID) [PMID 36538041]; CNGA3 (IntAct/BioGRID) [PMID 28514442, 33961781]; COPA (BioGRID) [PMID 35271311]; COPB2 (BioGRID) [PMID 35271311]; COPE (BioGRID) [PMID 35271311]; COPG1 (BioGRID) [PMID 35271311]; COPG2 (BioGRID) [PMID 35271311]; COPZ1 (BioGRID) [PMID 35271311]; DALRD3 (IntAct/BioGRID) [PMID 26496610]; DDOST (BioGRID) [PMID 35271311]; DVL3 (IntAct/BioGRID) [PMID 26496610]; EDEM1 (BioGRID) [PMID 32423001]; EEF1B2 (BioGRID) [PMID 26344197]; EEF1G (BioGRID) [PMID 26344197]; EIF3B (BioGRID) [PMID 26344197]; EMC4 (BioGRID) [PMID 27342126].
ATL3 interacts with ENG (IntAct/BioGRID) [PMID 31540324]; ESYT1 (IntAct/BioGRID) [PMID 26496610, 35271311]; ESYT2 (BioGRID) [PMID 35271311]; ETFB (IntAct/BioGRID) [PMID 26496610]; FAM20C (BioGRID) [PMID 32149426]; FASTKD5 (IntAct/BioGRID) [PMID 26496610]; FFAR1 (BioGRID) [PMID 33961781]; FPR1 (BioGRID) [PMID 33961781]; FPR2 (BioGRID) [PMID 33961781]; GALNT8 (BioGRID) [PMID 33961781]; GART (IntAct/BioGRID) [PMID 26496610]; GCGR (BioGRID) [PMID 33961781]; GDE1 (IntAct/BioGRID) [PMID 26186194, 28514442, 33961781]; GOLT1B (BioGRID) [PMID 35271311]; GOT1 (BioGRID) [PMID 33961781]; GPR12 (BioGRID) [PMID 33961781]; GPR17 (BioGRID) [PMID 33961781]; GPR182 (BioGRID) [PMID 33961781]; GPR45 (BioGRID) [PMID 33961781]; GRPR (IntAct/BioGRID) [PMID 28514442, 33961781]; GRWD1 (BioGRID) [PMID 35271311]; H2AC14 (BioGRID) [PMID 35831314]; HADHA (BioGRID) [PMID 26344197]; HCST (BioGRID) [PMID 33961781]; HK1 (BioGRID) [PMID 31536960].
ATL3 interacts with HS3ST2 (IntAct/BioGRID) [PMID 28514442, 33961781]; HS3ST3B1 (BioGRID) [PMID 33961781]; HSPA8 (BioGRID) [PMID 32687490]; HTATSF1 (BioGRID) [PMID 35831314]; IFITM3 (BioGRID) [PMID 33961781]; ISG15 (IntAct/BioGRID) [PMID 26259872, 33024031]; ITGB1 (IntAct/BioGRID) [PMID 26496610]; KRTCAP2 (BioGRID) [PMID 33961781]; L2HGDH (IntAct/BioGRID) [PMID 26496610]; LAMP3 (IntAct/BioGRID) [PMID 28514442]; LGALS9 (BioGRID) [PMID 31995728]; LONP1 (IntAct/BioGRID) [PMID 26496610]; LPAR4 (IntAct/BioGRID) [PMID 28514442, 33961781]; LPAR6 (IntAct/BioGRID) [PMID 26186194, 28514442, 33961781]; LPGAT1 (IntAct/BioGRID) [PMID 26496610]; MAP1B (BioGRID) [PMID 35831314]; MARCHF4 (BioGRID) [PMID 33961781]; MAS1 (IntAct/BioGRID) [PMID 28514442, 33961781]; MBNL1 (BioGRID) [PMID 33961781]; MFSD4A (BioGRID) [PMID 33961781]; MGARP (BioGRID) [PMID 33961781]; MICA (BioGRID) [PMID 33961781]; MOB3C (BioGRID) [PMID 37536630]; MRPL40 (BioGRID) [PMID 26344197]; MYC (BioGRID) [PMID 29467282].
ATL3 interacts with NR2C2 (BioGRID) [PMID 30463901]; NRBF2 (BioGRID) [PMID 35271311]; NTNG1 (BioGRID) [PMID 33961781]; NTRK1 (BioGRID) [PMID 25921289]; OGT (BioGRID) [PMID 32994395]; OR6T1 (BioGRID) [PMID 33961781]; OST4 (BioGRID) [PMID 35271311]; P2RY8 (BioGRID) [PMID 33961781]; PGRMC1 (BioGRID) [PMID 26344197]; PHB1 (BioGRID) [PMID 26344197]; PHB2 (BioGRID) [PMID 26344197]; POR (BioGRID) [PMID 26344197]; PRSS56 (IntAct/BioGRID) [PMID 26496610]; PTH2R (BioGRID) [PMID 33961781]; RAB14 (IntAct/BioGRID) [PMID 26496610]; RAB1A (IntAct/BioGRID) [PMID 26496610]; RAB5C (IntAct/BioGRID) [PMID 26496610]; RABL3 (IntAct/BioGRID) [PMID 26496610]; RBKS (IntAct/BioGRID) [PMID 26496610]; REEP4 (BioGRID) [PMID 35271311]; REEP5 (BioGRID) [PMID 35271311]; RGL1 (BioGRID) [PMID 33961781]; RHOA (BioGRID) [PMID 31871319]; RHOF (BioGRID) [PMID 31871319]; RIGI (BioGRID) [PMID 32513696].
ATL3 interacts with RND2 (BioGRID) [PMID 31871319]; RNF2 (BioGRID) [PMID 24457600]; RNF4 (BioGRID) [PMID 29180619]; RNF5 (IntAct/BioGRID) [PMID 26496610]; RO60 (BioGRID) [PMID 26344197]; RTN3 (IntAct/BioGRID) [PMID 26496610, 35271311]; RTN4 (IntAct/BioGRID) [PMID 26186194, 26496610, 28514442, 33961781, 35271311, 35831314]; SEC22B (IntAct/BioGRID) [PMID 26496610]; SLC17A2 (IntAct/BioGRID) [PMID 28514442, 33961781]; SLC18A2 (BioGRID) [PMID 33961781]; SLC22A16 (IntAct/BioGRID) [PMID 28514442, 33961781]; SLC22A8 (BioGRID) [PMID 33961781]; SLC2A12 (IntAct/BioGRID) [PMID 28514442, 33961781]; SLC2A4 (BioGRID) [PMID 33961781]; SLC4A2 (IntAct/BioGRID) [PMID 26496610]; SLC5A5 (IntAct/BioGRID) [PMID 28514442, 33961781]; SLC5A6 (BioGRID) [PMID 33961781]; SNX14 (IntAct/BioGRID) [PMID 26496610]; SPAG1 (IntAct/BioGRID) [PMID 26496610]; SRPRB (IntAct/BioGRID) [PMID 26496610]; SRSF6 (BioGRID) [PMID 26344197]; SSUH2 (BioGRID) [PMID 33961781]; SUPT6H (IntAct/BioGRID) [PMID 26496610]; SYVN1 (BioGRID) [PMID 32916628]; TACR3 (BioGRID) [PMID 33961781].
ATL3 interacts with TAF12 (BioGRID) [PMID 35271311]; TAP1 (IntAct/BioGRID) [PMID 26496610]; TAP2 (IntAct/BioGRID) [PMID 26496610]; TBK1 (BioGRID) [PMID 37506885]; TCOF1 (BioGRID) [PMID 35831314]; TIFAB (IntAct) [PMID 32101751]; TM4SF5 (BioGRID) [PMID 33961781]; TMEM109 (IntAct/BioGRID) [PMID 26496610]; TMEM161A (IntAct/BioGRID) [PMID 26496610]; TMEM169 (BioGRID) [PMID 33961781]; TMEM184A (BioGRID) [PMID 33961781]; TPR (BioGRID) [PMID 26344197]; TRIM25 (BioGRID) [PMID 29117863]; TRIM67 (BioGRID) [PMID 36215168]; TRMT10C (BioGRID) [PMID 35831314]; TSSC4 (IntAct/BioGRID) [PMID 26496610]; TUT7 (IntAct/BioGRID) [PMID 26496610]; UBC (BioGRID) [PMID 33141564]; UBL5 (BioGRID) [PMID 35271311]; USP15 (IntAct/BioGRID) [PMID 26496610]; VAPA (BioGRID) [PMID 35271311]; VAPB (IntAct/BioGRID) [PMID 26496610]; VCP (BioGRID) [PMID 35562734]; VIPR1 (BioGRID) [PMID 33961781]; VIRMA (BioGRID) [PMID 29507755].
ATL3 interacts with YWHAB (BioGRID) [PMID 35271311]; YWHAZ (IntAct) [PMID 15161933]; ZFYVE27 (IntAct) [PMID 23969831]; ZNF609 (IntAct/BioGRID) [PMID 26496610]; ZNF768 (IntAct/BioGRID) [PMID 26496610].
ATL3 is in a complex with REEP1 (CORUM) [PMID 20200447]; ZFYVE27 (CORUM) [PMID 23969831].